# CMP kinase activity

Organism: Pseudomonas aeruginosa PAO1
Source: Gene Ontology annotations
Aspect: molecular function
Evidence codes: IEA electronic annotation

Catalysis of the reaction: ATP + CMP = ADP + CDP.

Genes annotated directly (1):
- cmk (cytidylate kinase): enables, IEA

Identifier: GO:0036430
Parent terms: is a nucleoside monophosphate kinase activity
